Haemophilus aegyptius: curated Gene Ontology annotations
Source: UniProt-GOA
Evidence codes: EXP inferred from experiment

DNA (cytosine-5-)-methyltransferase activity (molecular function, GO:0003886)
- haeIIIM (Type II methyltransferase M.HaeIII): enables, EXP PMID:1932026
